ACAD8 (Homo sapiens): relations recorded in curated interaction databases

ACAD8 interacts with ABHD11 (BioGRID) [PMID 27499296]; ACADSB (BioGRID) [PMID 26344197]; CD79A (BioGRID) [PMID 33961781]; CKAP5 (IntAct/BioGRID) [PMID 26496610]; CUL4A (BioGRID) [PMID 32235678]; CYP2C18 (BioGRID) [PMID 26186194]; DLG3 (IntAct/BioGRID) [PMID 26496610]; DUSP14 (IntAct/BioGRID) [PMID 28514442, 33961781]; ETS1 (IntAct) [PMID 20195357]; FAM161B (IntAct/BioGRID) [PMID 28514442, 33961781]; FCGR1A (IntAct/BioGRID) [PMID 28514442, 33961781]; GFM2 (BioGRID) [PMID 35831314]; GMIP (BioGRID) [PMID 33961781]; GP5 (BioGRID) [PMID 33961781]; HNF4A (BIND) [PMID 14988562]; HSPD1 (BioGRID) [PMID 33961781]; IPO8 (IntAct/BioGRID) [PMID 26496610]; LCOR (IntAct) [PMID 35914814]; LDHD (IntAct/BioGRID) [PMID 26496610]; MAD1L1 (BioGRID) [PMID 35831314]; MAX (BIND) [PMID 12808131]; MED1 (HPRD) [PMID 10235267]; MED12 (HPRD) [PMID 10235267]; MED13 (HPRD) [PMID 10235267]; MED14 (HPRD) [PMID 10235267].
ACAD8 interacts with MED15 (HPRD) [PMID 10235267]; MED23 (HPRD) [PMID 10235267]; MED25 (HPRD) [PMID 10235267]; MED6 (HPRD) [PMID 10235267]; MED8 (HPRD) [PMID 10235267]; MICU1 (HPRD) [PMID 10235267]; MTMR14 (BioGRID) [PMID 27432908]; MYC (BIND) [PMID 12808131]; OLIG1 (BioGRID) [PMID 33961781]; PCNA (IntAct) [PMID 26030842]; POLM (IntAct/BioGRID) [PMID 28514442, 33961781]; PPP1CC (BioGRID) [PMID 23080069]; PTPN14 (BioGRID) [PMID 27432908]; PTPN21 (BioGRID) [PMID 27432908]; PTPN22 (BioGRID) [PMID 27432908]; RHOU (BioGRID) [PMID 26598620]; SRGAP3 (IntAct/BioGRID) [PMID 26186194, 28514442, 33961781]; TAF1 (BIND) [PMID 12808131]; TNS2 (BioGRID) [PMID 27432908]; TRIM67 (BioGRID) [PMID 36215168]; TRUB2 (BioGRID) [PMID 26186194]; TSG101 (IntAct) [PMID 19549727]; VPS37D (IntAct/BioGRID) [PMID 28514442, 33961781]; VSTM2A (IntAct/BioGRID) [PMID 26186194, 28514442, 33961781].
ACAD8 is in a complex with MED1 (CORUM) [PMID 10235267]; MED12 (CORUM) [PMID 10235267]; MED13 (CORUM) [PMID 10235267]; MED14 (CORUM) [PMID 10235267]; MED15 (CORUM) [PMID 10235267]; MED17 (CORUM) [PMID 10235267]; MED23 (CORUM) [PMID 10235267]; MED24 (CORUM) [PMID 10235267]; MED25 (CORUM) [PMID 10235267]; MED26 (CORUM) [PMID 10235267]; MED4 (CORUM) [PMID 10235267]; MED6 (CORUM) [PMID 10235267]; MED7 (CORUM) [PMID 10235267]; MED8 (CORUM) [PMID 10235267].